GO term: nuclear pore
Species: Candida albicans SC5314
Database: Gene Ontology annotations
Description: A protein complex providing a discrete opening in the nuclear envelope of a eukaryotic cell, where the inner and outer nuclear membranes are joined.
Identifier: GO:0005643
Synonyms: NPC; nuclear pore complex; nucleopore
Parent terms: is a nuclear protein-containing complex; part of nuclear envelope
Child terms with annotated genes: nuclear pore outer ring (6); nuclear pore inner ring (3); nuclear pore central transport channel (4); nuclear pore cytoplasmic filaments (8); nuclear pore nuclear basket (1); nuclear pore transmembrane ring (3)
Aspect: cellular component
Evidence codes: IBA biological aspect of ancestor; IDA direct assay; IEA electronic annotation; ISS sequence or structural similarity

Genes annotated directly (7):
- CAALFM_C503550WA (nucleoporin): part of, IEA; IBA
- CTA26 (Cta26p): part of, IEA
- MEX67 (Mex67p): part of, ISS PMID:14504280
- MLP1 (Mlp1p): part of, IEA; IBA
- MTR2 (Mtr2p): part of, ISS PMID:14504280
- NUP49 (FG-nucleoporin): part of, IDA PMID:16215177; IBA
- SLA1 (cytoskeletal protein-binding protein): part of, IEA

Genes annotated directly: part of, IBA (8):
- CAALFM_C201220WA (linker nucleoporin)
- CAALFM_C205530CA (uncharacterized protein)
- CAALFM_C401660WA (uncharacterized protein)
- CAALFM_C504960WA (uncharacterized protein)
- GLE2 (RNA export factor)
- NUP60 (FG-nucleoporin)
- NUP82 (linker nucleoporin)
- YRB1 (Ran GTPase-binding protein)

Further genes annotated to more specific terms (23):
- CAALFM_C306440WA (FG-nucleoporin)
- GLE1 (nucleoporin)
- SEC13 (GTPase-activating protein)
- NUP188 (Nup188p)
- CAALFM_C205220CA (uncharacterized protein)
- CAALFM_C204730WA (uncharacterized protein)
- CAALFM_C105660CA (uncharacterized protein)
- CAALFM_CR02610CA (FG-nucleoporin)
- NUP84 (Nup84p)
- CTA2 (Cta2p)
- CAALFM_C600560WA (uncharacterized protein)
- TLO9 (Tlo9p)
- CAALFM_CR00230WA (uncharacterized protein)
- SEH1 (Seh1p)
- CAALFM_C405180CA (nucleocytoplasmic transporter)
- NUP85 (Nup85p)
- TLO1 (Tlo1p)
- NSP1 (FG-nucleoporin)
- CTA24 (Cta24p)
- NTF2 (Ran GTPase-binding protein)
- POM152 (Pom152p)
- CAALFM_C403850WA (FG-nucleoporin)
- NUP159 (FG-nucleoporin)
